Organism: Homo sapiens
Source: Harmonizome dataset COSMIC Cell Line Gene CNV Profiles
Set type: cell line
Association: gene-cell line associations by copy number variation of gene across cell lines
Measurement: copy number variation by microarray

High copy number (164):
OXA1L, OR4K13, CDCA3, CD4, ENO2, PTMS, USP5, RPL13P5, SPSB2, COPS7A, LAG3, GNB3, MLF2, ACRBP, PIANP, P3H3, LRRC23, OR4K14, OR4K15, GPR162, DSTNP2, ZNF384, ING4, OR11G2, TPI1,
SLC7A7, RBP5, SCARNA12, C12orf57, OR10G3, PTPN6, DAD1, SNORD126, PHB2, CCNB1IP1, PARP2, OR11H6, OR11H4, ATN1, RPPH1, OR4N5, C1R, C1S, TTC5, OR4K17, C1RL, MIR141, LINC00641, HNRNPC, OR4L1,
C1RL-AS1, TOX4, EMG1, ANO3, RPGRIP1, LPCAT3, SALL2, METTL3, ABHD4, MIR200C, PEX5, SNORD9, SNORD8, CHD8, CLSTN3, RAB2B, NECAP1, POU5F1P3, FOXJ2, C3AR1, CD163, CLEC4A, SUPT16H, CD163L1, ACSM4,
GDF3, NANOG, LINC00937, SLC2A3, APOBEC1, CLEC4C, CLEC6A, NANOGNB, CLEC4D, NANOGP1, SLC2A14, YTHDF3, TIGAR, NKAIN3, SNORA79, CCND2, GGH, TTPA, DCP1B, LOC100130298, CLVS1, LINC00940, CACNA1C, CACNA2D4, LRTM2,
ASPH, MIR4470, DPPA3, TRDC, TRAV20, TRAC, HIKESHI, CCDC81, ME3, OR10G2, OR4E2, EED, TRD, TRA, ZNF705A, TRAV12-1, PICALM, TMEM126A, CREBZF, FAM86FP, CCDC83, CCDC89, FAM66C, SYTL2, FAM90A1,
TMEM126B, AICDA, MFAP5, CLEC4E, DLG2, PCAT1, CHD7, SLCO1B3, SLCO1B1, SLCO1B7, IAPP, PYROXD1, GOLT1B, OR4Q3, OR4M1, RECQL, SLCO1A2, OR4K2, OR4K1, OR4K5, LDHB, OR4N2, GYS2, FAR2, ERGIC2,
CCAT1, CCDC91, MANSC4, REP15, KLHL42, MRPS35, PTHLH, PPFIBP1, SMCO2, BMAL2, POU5F1B, STK38L, MIR1204, PVT1

Low copy number (3):
- PIK3R1 (phosphoinositide-3-kinase regulatory subunit 1)
- CTNNA1 (catenin alpha 1)
- ALG1L2 (ALG1 chitobiosyldiphosphodolichol beta-mannosyltransferase like 2)

Gene list: NCI-H2171
disease: carcinoma; small cell lung cancer (lung primary) (Cell Line Ontology, CLO_0008060)
